# NONHSAG011053

Organism: Homo sapiens
Source: miEAA, NPInter mature

microRNAs (39):
hsa-miR-1251-5p hsa-miR-139-3p hsa-miR-141-3p hsa-miR-151a-3p hsa-miR-155-3p hsa-miR-181b-3p hsa-miR-182-3p hsa-miR-186-3p hsa-miR-195-3p hsa-miR-200a-5p hsa-miR-200b-5p hsa-miR-200c-3p hsa-miR-211-3p hsa-miR-223-3p hsa-miR-28-3p hsa-miR-31-5p hsa-miR-3139 hsa-miR-324-3p hsa-miR-335-3p hsa-miR-342-3p hsa-miR-34c-5p hsa-miR-369-3p hsa-miR-374c-5p hsa-miR-376a-3p hsa-miR-376b-3p
hsa-miR-377-3p hsa-miR-379-3p hsa-miR-424-5p hsa-miR-4262 hsa-miR-429 hsa-miR-433-3p hsa-miR-485-3p hsa-miR-532-3p hsa-miR-5590-3p hsa-miR-582-3p hsa-miR-655-3p hsa-miR-670-5p hsa-miR-7-2-3p hsa-miR-708-3p
